Organism: Homo sapiens
Source: Enrichr library Rare Diseases AutoRIF Gene Lists
Set type: genes associated with a disease
Resource: https://amp.pharm.mssm.edu/geneshot/

Genes (20):
- AMT (aminomethyltransferase)
- BOLL (boule RNA binding protein)
- C5 (complement C5)
- CD2 (CD2 molecule)
- CD4 (CD4 molecule)
- CIC (capicua transcriptional repressor)
- ERG (ETS transcription factor ERG)
- FAS (Fas cell surface death receptor)
- G6PD (glucose-6-phosphate dehydrogenase)
- KIT (KIT proto-oncogene, receptor tyrosine kinase)
- MAL (mal, T cell differentiation protein (MAL blood group))
- MARS1 (methionyl-tRNA synthetase 1)
- NIN (ninein)
- PALM (paralemmin)
- PIP (prolactin induced protein)
- POMC (proopiomelanocortin)
- SACS (sacsin molecular chaperone)
- SHH (sonic hedgehog signaling molecule)
- SRI (sorcin)
- VIT (vitrin)

Gene list: Keratomalacia
